Gene-disease associations from all sources, text mining included, DisGeNET
Organism: Homo sapiens
Each line gives the genes, then the name.

RBP3, RS1 -> Retinoblastoma, differentiated
RBP4, HAMP, CYP1B1 -> Retinol Deficiency
LRP5, NDP, FZD4, TSPAN12 -> Retinopathy background
FCGR1A, FCGR1B, FCGR1CP -> Retinopathy of prematurity stage 1 - demarcation line
VEGFA -> Retinopathy of prematurity stage 4 - subtotal retinal detachment
ERG, CRB1 -> Retinoschisis of Fovea
RS1 -> Retinoschisis, Degenerative
CTNNB1, MDM2, SMUG1, LEF1 -> Retractile Mesenteritis
AR, RXFP2 -> Retractile testis
RPGRIP1 -> Retraction Nystagmus
SH3BP2 -> Retraction of lower eyelid
MMP9 -> Retraction of tympanic membrane
CSF3, GNRH1, IFNA2, IL6, OXT -> Retro-Ocular Headache
GRIA3, GRM1, OPHN1, ZSWIM6 -> Retrocerebellar cyst
MAPT, PRKRA, KMT2B -> Retrocollis
FGF2, IL6 -> Retrocorneal fibrous membrane
ACTG1 -> Retrognathia (in some patients)
C1QB -> Retrograde Degeneration
PREP -> Retrograde Memory Loss
PREP, PTGS2, SLC6A4, NPTN, MCIDAS -> Retrograde amnesia
DBH -> Retrograde ejaculation
ERBB2, ERBB3 -> Retroperitoneal Leiomyosarcoma
RTEL1 -> Retroperitoneal Lymphoma
COX8A, HAS2, KIT, PLAG1, SMUG1 -> Retroperitoneal mass
LDLR, LPL -> Retrosternal pain
MECP2 -> Rett Syndrome, Preserved Speech Variant
MECP2 -> Rett Syndrome, Zappella Variant
BDNF, CSF2, IFNA1, IFNA13, LAMC2 -> Reversible cerebral vasoconstriction syndrome
CYHR1 -> Reversible pulpitis
ALB, TXNIP, ACADM -> Reye Syndrome
FBP1, HMGCL, MPV17, NAGS -> Reye syndrome-like episodes
HADHA, ACADM -> Reye-Like Syndrome
LBR -> Reynolds syndrome
RHAG, RHCE, RHD -> Rh Deficiency Syndrome
RHAG, RHCE, RHD -> Rh-Null, Regulator Type
SMARCA4 -> Rhabdoid Tumor Predisposition Syndrome 2
BRAF, MMP9 -> Rhabdoid meningioma
SMARCB1, SMARCA4, SMARCA1 -> Rhabdoid tumor predisposition syndrome
CYP2C8 -> Rhabdomyolysis, Cerivastatin-Induced
ADGRV1 -> Rhabdomyomatous mesenchymal hamartoma
